Relations of Homo sapiens LIMK2 in curated interaction databases, through Pathway Commons

LIMK2 interacts with AIP (BioGRID) [PMID 36736316]; ATP1A1 (IntAct/BioGRID) [PMID 25852190]; ATP5F1E (IntAct/BioGRID) [PMID 30021884]; ATP5MK (IntAct/BioGRID) [PMID 25852190]; BAG2 (IntAct/BioGRID) [PMID 25852190]; CAD (IntAct/BioGRID) [PMID 32707033]; CALU (IntAct/BioGRID) [PMID 25852190]; CDC37 (IntAct/BioGRID) [PMID 25036637, 32707033, 35271311]; CDC42BPA (HPRD) [PMID 11340065]; CDK4 (IntAct/BioGRID) [PMID 25852190]; CECR2 (BioGRID) [PMID 31753913]; CFL1 (BioGRID/HPRD) [PMID 9655398, 10436159, 23082153]; CNP (IntAct/BioGRID) [PMID 32707033]; CUL3 (BioGRID) [PMID 35563538]; DNAJA1 (IntAct/BioGRID) [PMID 25852190]; DNAJA2 (IntAct/BioGRID) [PMID 25852190]; DNAJB1 (IntAct/BioGRID) [PMID 32707033]; ECPAS (IntAct/BioGRID) [PMID 32707033]; EEF2 (IntAct/BioGRID) [PMID 25852190]; EMD (IntAct/BioGRID) [PMID 25852190]; FBXO7 (BioGRID) [PMID 27503909]; FKBP4 (IntAct/BioGRID) [PMID 32707033]; FKBP5 (IntAct/BioGRID) [PMID 25852190, 32707033]; FKBP8 (IntAct/BioGRID) [PMID 32707033]; GCN1 (IntAct/BioGRID) [PMID 32707033].
LIMK2 interacts with GPR182 (BioGRID) [PMID 33961781]; GSN (HPRD) [PMID 11171090]; H1-1 (BioGRID) [PMID 8537403]; HADHA (IntAct/BioGRID) [PMID 32707033]; HAX1 (IntAct/BioGRID) [PMID 32707033]; HIGD1A (IntAct/BioGRID) [PMID 32707033]; HIPK3 (BIND/IntAct/BioGRID/HPRD) [PMID 15231748]; HNF4A (BIND) [PMID 14988562]; HNRNPLL (IntAct/BioGRID) [PMID 28514442, 33961781]; HSP90AA1 (IntAct/BioGRID) [PMID 22939624, 32707033]; HSP90AA4P (IntAct) [PMID 32707033]; HSP90AB1 (IntAct/BioGRID) [PMID 22939624, 32707033]; HSP90AB4P (IntAct/BioGRID) [PMID 32707033]; HSP90B1 (IntAct/BioGRID) [PMID 25852190]; HSPA8 (BioGRID) [PMID 33961781]; HSPB1 (IntAct/BioGRID) [PMID 25852190]; IQSEC1 (IntAct/BioGRID) [PMID 32707033]; LIMK1 (BioGRID/HPRD) [PMID 8980133, 9089416, 33961781]; LMNA (IntAct/BioGRID) [PMID 25852190]; MBP (BioGRID) [PMID 8537403]; MMS19 (IntAct/BioGRID) [PMID 32707033]; MSI1 (IntAct/BioGRID) [PMID 32707033]; NF1 (BioGRID) [PMID 23082153]; NOTCH1 (IntAct/BioGRID) [PMID 23022380]; NUP188 (IntAct/BioGRID) [PMID 32707033].
LIMK2 interacts with PARD3 (IntAct/HPRD) [PMID 16505165, 17053785]; PGLYRP1 (IntAct/BioGRID) [PMID 32707033]; PHKA1 (BioGRID) [PMID 32707033]; PKHD1 (HPRD) [PMID 16505165]; PLEKHA4 (BioGRID) [PMID 31091453]; PPOX (IntAct/BioGRID) [PMID 32707033]; PPP1R14B (IntAct/BioGRID) [PMID 32707033, 33961781]; PPP5C (IntAct/BioGRID) [PMID 32707033]; PSMD14 (IntAct/BioGRID) [PMID 32707033]; RCN1 (IntAct/BioGRID) [PMID 25852190]; RCN2 (IntAct/BioGRID) [PMID 25852190]; ROCK1 (BioGRID/HPRD) [PMID 10436159, 11018042, 23082153]; RPS6KA1 (BioGRID) [PMID 30726710]; RPS6KL1 (IntAct/BioGRID) [PMID 32707033]; RUVBL2 (IntAct/BioGRID) [PMID 25852190]; SEC16A (IntAct/BioGRID) [PMID 32707033]; SERPINH1 (IntAct/BioGRID) [PMID 32707033]; SFN (IntAct) [PMID 36931259]; SFTPA2 (BioGRID) [PMID 33961781]; SLC18A1 (IntAct/BioGRID) [PMID 28514442, 33961781]; SLC25A1 (IntAct/BioGRID) [PMID 25852190]; SLC25A13 (IntAct/BioGRID) [PMID 25852190]; SLC25A22 (IntAct/BioGRID) [PMID 25852190]; SLC31A1 (BioGRID) [PMID 33961781]; SQSTM1 (IntAct/BioGRID) [PMID 32707033].
LIMK2 interacts with SSH1 (BIND) [PMID 15660133]; STK32C (IntAct/BioGRID) [PMID 32707033]; TRIM35 (IntAct/BioGRID) [PMID 28514442, 33961781]; TTC1 (IntAct/BioGRID) [PMID 28514442, 32707033, 33961781]; TUBA4A (IntAct/BioGRID) [PMID 25852190]; UBB (IntAct/BioGRID) [PMID 28514442, 33961781]; UBR5 (IntAct/BioGRID) [PMID 32707033]; UNC119 (IntAct/BioGRID) [PMID 26186194, 28514442, 33961781]; YME1L1 (IntAct/BioGRID) [PMID 32707033]; YWHAE (IntAct) [PMID 36931259]; ZRANB1 (BioGRID) [PMID 35944360].